negative regulation of protein processing
Rattus norvegicus, Gene Ontology annotations

Any process that decreases the rate, frequency or extent of protein maturation by peptide bond cleavage.

Identifier: GO:0010955
Synonyms: negative regulation of protein maturation by peptide bond cleavage
Parent terms: is a negative regulation of proteolysis; is a regulation of protein processing; is a negative regulation of protein maturation
Regulates: negatively regulates protein processing
Child terms with annotated genes: negative regulation of plasminogen activation (6); zymogen inhibition (1)
Aspect: biological process
Evidence codes: IEA electronic annotation; IMP mutant phenotype; ISO sequence orthology; ISS sequence or structural similarity

Genes annotated directly (12):
- Cdh1 (cadherin 1): acts upstream of or within, ISO
- Glg1 (golgi glycoprotein 1): acts upstream of or within, ISO
- Chac1 (ChaC glutathione-specific gamma-glutamylcyclotransferase 1): involved in, ISS; IEA; ISO
- Tmem98 (transmembrane protein 98): involved in, ISS; IEA; ISO
- Acp4 (acid phosphatase 4): involved in, IEA; ISO
- Fmr1 (fragile X messenger ribonucleoprotein 1): involved in, IMP PMID:22817682
- Mdm2 (MDM2 proto-oncogene): involved in, IMP PMID:19638633
- Mir152 (microRNA 152): acts upstream of, ISO
- Lrrk2 (leucine-rich repeat kinase 2): involved in, IEA; ISO
- Snx12 (sorting nexin 12): involved in, IEA; ISO
- Ppp1r15a (protein phosphatase 1, regulatory subunit 15A): involved in, IMP PMID:21925170
- Il1r2 (interleukin 1 receptor type 2): acts upstream of or within, ISO

Genes annotated directly: involved in, ISO (5):
- Gas1 (growth arrest-specific 1)
- Usp17l8 (ubiquitin specific peptidase 17 like family member 8)
- Usp17la (ubiquitin specific peptidase 17-like A)
- Usp17la2 (ubiquitin specific peptidase 17-like a2)
- Usp17lh (ubiquitin specific peptidase 17 like H)

Further genes annotated to more specific terms (7):
- Cpb2 (carboxypeptidase B2)
- Ctsz (cathepsin Z)
- Furin (furin (paired basic amino acid cleaving enzyme))
- Serpine1 (serpin family E member 1)
- Serpine2 (serpin family E member 2)
- Serpinf2 (serpin family F member 2)
- Thbs1 (thrombospondin 1)
